Organism: Gallus gallus
Source: Gene Ontology annotations
Aspect: biological process
Evidence codes: IEA electronic annotation

Genes annotated directly (2):
- A0A8V1A6N8: involved in, IEA
- PLA2R1 (phospholipase A2 receptor 1): involved in, IEA

GO term: positive regulation of podocyte apoptotic process
Any process that activates or increases the frequency, rate or extent of glomerular visceral epithelial cell apoptotic process.
Identifier: GO:1904635
Synonyms: positive regulation of glomerular podocyte apoptotic process; positive regulation of glomerular visceral epithelial cell apoptotic process; up regulation of glomerular podocyte apoptotic process; up regulation of glomerular visceral epithelial cell apoptotic process; up regulation of podocyte apoptotic process; up-regulation of glomerular podocyte apoptotic process
Parent terms: is a positive regulation of epithelial cell apoptotic process; is a regulation of podocyte apoptotic process
Regulates: positively regulates podocyte apoptotic process
